# Mettl1-wuho trna (guanine-n(7)-)-methyltransferase complex (METWD)

Organism: Drosophila melanogaster
Source: FlyBase gene groups

Members (2):
- wuho (wuho)
- CG4045 (uncharacterized protein)

Identifier: FBgg0002114
